resistance to chemicals: decreased (concanamycin A)
Saccharomyces cerevisiae S288C, Saccharomyces Genome Database phenotype annotations

Parent terms: is a resistance to chemicals: decreased

Genes whose perturbation gives this phenotype (71):
- AFT2 (Aft2p): null, heterozygous diploid, systematic mutation set PMID:24360837
- ANY1 (Any1p): null, homozygous diploid, systematic mutation set PMID:24360837
- APL6 (AP-3 complex subunit beta): null, heterozygous diploid, systematic mutation set PMID:24360837
- APM3 (Apm3p): null, heterozygous diploid, systematic mutation set PMID:24360837
- BRO1 (Bro1p): null, homozygous diploid, systematic mutation set PMID:24360837
- CDC73 (Cdc73p): null, heterozygous diploid, systematic mutation set PMID:24360837
- CLC1 (clathrin light chain CLC1): null, heterozygous diploid, systematic mutation set PMID:24360837
- COG3 (Golgi transport complex subunit COG3): null, heterozygous diploid, systematic mutation set PMID:24360837
- DFG5 (putative mannan endo-1,6-alpha-mannosidase): null, homozygous diploid, systematic mutation set PMID:24360837
- ENT1 (epsin): null, heterozygous diploid, systematic mutation set PMID:24360837
- GAL7 (UDP-glucose:hexose-1-phosphate uridylyltransferase): null, heterozygous diploid, systematic mutation set PMID:24360837
- HRB1 (mRNA-binding protein): null, heterozygous diploid, systematic mutation set PMID:24360837
- INP53 (phosphatidylinositol-3-/phosphoinositide 5-phosphatase INP53): null, homozygous diploid, systematic mutation set PMID:24360837
- IPT1 (inositolphosphotransferase): null, heterozygous diploid, systematic mutation set PMID:24360837
- LAF1 (Laf1p): null, heterozygous diploid, systematic mutation set PMID:24360837; null, homozygous diploid, systematic mutation set PMID:24360837
- MIT1 (Mit1p): null, heterozygous diploid, systematic mutation set PMID:24360837
- MRF1 (Mrf1p): null, heterozygous diploid, systematic mutation set PMID:24360837
- OPI8 (Dubious open reading frame; unlikely to encode a functional protein, based on available experimental and comparative sequence data; partially overlaps verified gene DID2/YKR035W-A): null, homozygous diploid, systematic mutation set PMID:24360837
- PEP12 (SNAP receptor PEP12): null, homozygous diploid, systematic mutation set PMID:24360837
- PHB1 (prohibitin subunit PHB1): null, heterozygous diploid, systematic mutation set PMID:24360837
- PLM2 (Plm2p): null, heterozygous diploid, systematic mutation set PMID:24360837
- PSD1 (phosphatidylserine decarboxylase 1): null, heterozygous diploid, systematic mutation set PMID:24360837
- RAV1 (Rav1p): null, homozygous diploid, systematic mutation set PMID:24360837
- RAV2 (Rav2p): null, homozygous diploid, systematic mutation set PMID:24360837
- RIM101 (alkaline-responsive transcriptional regulator RIM101): null, heterozygous diploid, systematic mutation set PMID:24360837
- RTG3 (Rtg3p): null, heterozygous diploid, systematic mutation set PMID:24360837
- SET6 (Set6p): null, heterozygous diploid, systematic mutation set PMID:24360837
- SHO1 (osmosensor SHO1): null, heterozygous diploid, systematic mutation set PMID:24360837
- SIP3 (Sip3p): null, homozygous diploid, systematic mutation set PMID:24360837
- SMF1 (divalent metal ion transporter SMF1): null, homozygous diploid, systematic mutation set PMID:24360837
- SNF7 (ESCRT-III subunit protein SNF7): null, heterozygous diploid, systematic mutation set PMID:24360837
- STP22 (ubiquitin-binding ESCRT-I subunit protein STP22): null, homozygous diploid, systematic mutation set PMID:24360837
- SUR1 (mannosylinositol phosphorylceramide synthase catalytic subunit SUR1): null, homozygous diploid, systematic mutation set PMID:24360837
- SWA2 (auxilin-like protein SWA2): null, homozygous diploid, systematic mutation set PMID:24360837
- THS1 (threonine--tRNA ligase THS1): null, heterozygous diploid, systematic mutation set PMID:24360837
- UGP1 (UTP glucose-1-phosphate uridylyltransferase): null, heterozygous diploid, systematic mutation set PMID:24360837
- VAM10 (Vam10p): null, homozygous diploid, systematic mutation set PMID:24360837
- VMA1 (H(+)-transporting V1 sector ATPase subunit A): null, heterozygous diploid, systematic mutation set PMID:24360837
- VMA10 (H(+)-transporting V1 sector ATPase subunit G): null, heterozygous diploid, systematic mutation set PMID:24360837
- VMA11 (H(+)-transporting V0 sector ATPase subunit c'): null, heterozygous diploid, systematic mutation set PMID:24360837
- VMA16 (H(+)-transporting V0 sector ATPase subunit c''): null, heterozygous diploid, systematic mutation set PMID:24360837
- VMA3 (H(+)-transporting V0 sector ATPase subunit c): null, heterozygous diploid, systematic mutation set PMID:24360837
- VMA4 (H(+)-transporting V1 sector ATPase subunit E): null, heterozygous diploid, systematic mutation set PMID:24360837
- VMA6 (H(+)-transporting V0 sector ATPase subunit d): null, heterozygous diploid, systematic mutation set PMID:24360837
- VMA7 (H(+)-transporting V1 sector ATPase subunit F): null, heterozygous diploid, systematic mutation set PMID:24360837
- VMA8 (H(+)-transporting V1 sector ATPase subunit D): null, heterozygous diploid, systematic mutation set PMID:24360837
- VPH1 (H(+)-transporting V0 sector ATPase subunit a): null, homozygous diploid, systematic mutation set PMID:24360837
- VPS17 (retromer subunit VPS17): null, homozygous diploid, systematic mutation set PMID:24360837
- VPS21 (Rab family GTPase VPS21): null, homozygous diploid, systematic mutation set PMID:24360837
- VPS24 (ESCRT-III subunit protein VPS24): null, homozygous diploid, systematic mutation set PMID:24360837
- VPS27 (ESCRT-0 subunit protein VPS27): null, homozygous diploid, systematic mutation set PMID:24360837
- VPS28 (ESCRT-I subunit protein VPS28): null, homozygous diploid, systematic mutation set PMID:24360837
- VPS3 (CORVET complex subunit VPS3): null, homozygous diploid, systematic mutation set PMID:24360837
- VPS36 (ESCRT-II subunit protein VPS36): null, homozygous diploid, systematic mutation set PMID:24360837
- VPS4 (AAA family ATPase VPS4): null, homozygous diploid, systematic mutation set PMID:24360837
- VPS5 (sorting nexin 1): null, homozygous diploid, systematic mutation set PMID:24360837
- VPS501 (sorting nexin family protein): null, heterozygous diploid, systematic mutation set PMID:24360837
- VPS60 (Vps60p): null, homozygous diploid, systematic mutation set PMID:24360837
- VPS8 (CORVET complex membrane-binding subunit VPS8): null, homozygous diploid, systematic mutation set PMID:24360837
- VPS9 (guanine nucleotide exchange factor VPS9): null, homozygous diploid, systematic mutation set PMID:24360837
- VRP1 (Vrp1p): null, homozygous diploid, systematic mutation set PMID:24360837
- YCL001W-A (uncharacterized protein): null, heterozygous diploid, systematic mutation set PMID:24360837
- YCL007C: null, heterozygous diploid, systematic mutation set PMID:24360837
- YDR203W: null, homozygous diploid, systematic mutation set PMID:24360837
- YIL067C (uncharacterized protein): null, homozygous diploid, systematic mutation set PMID:24360837
- YIL102C (uncharacterized protein): null, heterozygous diploid, systematic mutation set PMID:24360837
- YKL036C: null, heterozygous diploid, systematic mutation set PMID:24360837
- YOR1 (ATP-binding cassette transporter YOR1): null, heterozygous diploid, systematic mutation set PMID:24360837; null, homozygous diploid, systematic mutation set PMID:24360837
- YOR331C: null, heterozygous diploid, systematic mutation set PMID:24360837
- YPR170C: null, heterozygous diploid, systematic mutation set PMID:24360837; null, homozygous diploid, systematic mutation set PMID:24360837
- YSP2 (Ysp2p): null, homozygous diploid, systematic mutation set PMID:24360837
